Organism: Homo sapiens
Source: Enrichr library Jensen DISEASES
Set type: genes associated with a disease
Resource: http://diseases.jensenlab.org/

Genes (18):
- ABCB7 (ATP binding cassette subfamily B member 7)
- ALAS2 (5'-aminolevulinate synthase 2)
- CRYAB (crystallin alpha B)
- CTSA (cathepsin A)
- DGUOK (deoxyguanosine kinase)
- DMRTA1 (DMRT like family A1)
- GFM1 (G elongation factor mitochondrial 1)
- GLRX5 (glutaredoxin 5)
- MPV17 (mitochondrial inner membrane protein MPV17)
- MT-ND3 (mitochondrially encoded NADH dehydrogenase 3)
- MT-ND4 (mitochondrially encoded NADH dehydrogenase 4)
- MT-TK (mitochondrially encoded tRNA lysine)
- NPTX2 (neuronal pentraxin 2)
- POLG (DNA polymerase gamma, catalytic subunit)
- PUS1 (pseudouridine synthase 1)
- SUCLG1 (succinate-CoA ligase GDP/ADP-forming subunit alpha)
- SUMF1 (sulfatase modifying factor 1)
- TRMU (tRNA mitochondrial 2-thiouridylase)

Set: Pearson syndrome
